# miR-130-3p/301-3p/454-3p (seed AGUGCAA)

Organism: Homo sapiens
Source: TargetScanHuman 8.0
Method: default predictions from seed matches in 3' UTRs; a lower score predicts stronger repression

Members: hsa-miR-130a-3p CAGUGCAAUGUUAAAAGGGCAU; hsa-miR-130b-3p CAGUGCAAUGAUGAAAGGGCAU; hsa-miR-301a-3p CAGUGCAAUAGUAUUGUCAAAGC; hsa-miR-301b-3p CAGUGCAAUGAUAUUGUCAAAGC; hsa-miR-3666 CAGUGCAAGUGUAGAUGCCGA; hsa-miR-4295 CAGUGCAAUGUUUUCCUU; hsa-miR-454-3p UAGUGCAAUAUUGCUUAUAGGGU

Cumulative weighted context++ score -0.4 or lower (182):
HPRT1, HS3ST5, SMOC1, FOSL1, CHMP3, MET, CCDC126, SPART, ACVR1, RP11-676J12.7, NABP1, CCT6A, HABP4, KCNJ10, MIGA1, ARHGAP12, FICD, PDE7B, CDS1, STX6, DYNLL2, CDK19, RFX7, PHF14, ZNF3,
MIER1, RBM25, SBF2, ABRAXAS2, TMEM250, OTUD3, SNX2, LRP8, MBNL1, TSHZ1, JARID2, APCDD1, PCNX1, KLF3, FBXO48, WNT2B, TSC1, BTG1, SMARCD2, FRZB, EPS15, STK33, NFIA, SRSF2, COX8C,
RTN1, ZBTB4, APPL1, SLAIN1, ST18, LRIG1, PIGA, PXK, IGF1, VPS37A, CBFB, NPNT, LONRF1, PHF20, ARHGAP24, WDR47, PTP4A1, SLC2A4RG, RAI2, HADHA, GADD45A, MEOX2, UBE2W, CPEB3, NPEPL1,
TRPC3, RTCA, ACBD5, TMEM170B, CALM2, RAP2C, HBP1, PAN3, MXD1, IER3IP1, GJA1, SLC25A32, PURG, G3BP2, CENPO, PXYLP1, RAB30, MLLT6, RNF103-CHMP3, C4orf36, ZNF217, PHAF1, EREG, FBXO28, ENPP5,
CCNY, MYBL1, RPS6KA5, NPTX1, STIMATE, GAREM1, LDAF1, ATP2B2, PPARG, ATG16L1, WDR20, KCNA4, EPC2, MTCL1, PTEN, KALRN, FMR1, CHST1, DSEL, RNF38, IRF1, RBBP8, QKI, DYNC1LI2, SKIDA1,
CD69, STIM2, FAM107B, LCOR, SLC6A6, SOS2, MTMR6, KDM2A, MAF, SYBU, TGFBR2, PMEPA1, SNAP25, SECISBP2L, RAB12, PIP4P2, HOXA3, LDLR, SAMTOR, GDA, MID1IP1, HIVEP2, NEUROG1, SNX5, MACIR,
BHLHE41, MTMR10, ENPP6, SLC44A1, ZBTB18, ZMAT3, MTMR9, IMPDH1, UBXN2B, KLF7, SOCS5, RRAGD, POU6F1, PIK3CB, DGKE, ULK2, UBC, MMGT1, HOXB1, DDX6, FNDC4, SH3D19, TENT2, TRERF1, ESR1,
KBTBD8, TES, MDM4, FIBIN, NRBF2, CPEB2, CPEB1

Score from -0.4 to -0.2 (479):
ELK3, TAF4, SLC71A1, TGOLN2, PRRG4, FSD1L, CSNK1G1, NECTIN3, UBAP2L, VMP1, LBR, ETV3, SNPH, ACBD3, NDEL1, CAPRIN2, DEDD, CRACD, EXOC5, MAP1B, TAFA1, DENND4C, BRWD1, RND2, ADGRB3,
FXR1, NHLH2, NCKIPSD, CCDC6, RAB34, DMRT3, LMLN, HECW2, DLC1, GMFB, ENDOD1, LRP1B, LRCH1, USP44, ZFAND5, SLC25A12, GRB10, WASL, RUNX3, BACH2, CEBPE, SPHK2, SLC8A1, IKZF4, PRICKLE2,
ROBO2, CMPK2, ABCB7, INHBB, EIF4E3, ARFIP1, CNIH1, MFSD6, BBX, LONRF3, BAG5, UTS2B, ARAP2, CYP2U1, CDH20, HECTD1, MDGA2, NAP1L3, WNT10A, ARHGEF12, NHSL2, VPS37B, BTBD7, MPPED2, INHBA,
AGPAT3, NDRG2, E2F2, UHRF2, AGO1, BMP3, JADE1, SOX21, NEXMIF, SLC35D1, RBM33, NME7, ACSL1, KDM7A, VCF1, FZD6, TRIM2, ARID5B, ADAM12, BHLHE40, ZNF800, SZRD1, ABCA1, HSPA8, ENAH,
LMTK2, TRIM3, FBXO9, FAM13B, FERMT2, UBE3B, PLAA, MAPRE3, CHIC1, LYSMD2, NCKAP5, MIER3, PRKACB, CNOT6L, ST8SIA5, B4GALNT3, ARHGEF4, CAMSAP2, E2F7, BTF3L4, PXDN, ARHGEF26, MAP3K12, USP33, TSC22D1,
MLEC, RAB9B, SMOC2, CLCN6, TBPL1, LNPEP, ARFGEF1, TMEM236, GADD45B, HCFC2, CLIP1, LCLAT1, USP8, TTYH3, NR2C2AP, PDE3B, LRP2, STX7, SPEN, SOX4, TMOD1, CCDC71L, RASSF3, KIAA0319L, MAPK1,
MAP7, KLHL3, SLC35F3, ST3GAL3, SNIP1, PAK6, MEMO1, GTF2H1, SERINC3, UCP3, ACSL4, FOXF2, ARK2C, ALX4, HOXB3, SLC13A2, DEPDC1, BTAF1, ANKFY1, TMEM63B, MB21D2, PDE4D, NR3C2, TCF4, STT3B,
SULF1, SPIRE1, GMNC, RNF11, DLG5, ING1, YTHDF2, SESTD1, GGA1, PWWP3B, NEDD4L, BCAT1, EGLN3, SYT6, USP47, PIP4P1, FANCA, CCDC144A, USP28, EMX2, RLIM, RASGRF2, CHD5, SIX4, PDIK1L,
FUT9, LRP6, NAA50, PGM2L1, NOL4, HRK, TENT5B, LARP4B, ENPP4, EDA, SLC9A2, FYCO1, HEG1, FRMD6, AKAP1, KMT2C, ITPRIPL2, ARID4B, S1PR1, PLEKHF2, FBXW11, HOXC8, MAST2, RALGPS2, NRP1,
PHACTR2, CEP170, ITPR1, POU3F2, CLCN5, KCNK10, MYT1L, B4GALT5, DAAM1, ACER2, FAXC, EDN1, CEP55, TESK2, PRNP, CPEB4, STC1, ERBB3, VCPIP1, PEX5L, ZNF451, CYB5R4, TMOD3, KLF6, WRNIP1,
PAX6, CNOT7, CDKN1A, FASTK, MAPK6, STX12, BTBD3, HOMER1, PNRC1, FSTL5, AR, SYT10, KLHL20, PCGF5, DCBLD2, AFF3, KLHDC8A, NFIB, ATXN7L1, ARL4A, DLG2, TNF, UXS1, TAF4B, SMAD5,
RNF145, TGFBR1, PTPRG, VGLL2, SHANK2, DCAF8, TSPAN18, EPC1, GOLT1B, ZFYVE9, KCNJ15, AAK1, ZPLD1, CNOT6, MAFB, NEUROD1, PIK3C2A, BARHL2, SOWAHB, USP6, ARRDC3, PSD, PRUNE2, MAT2B, CYLD,
DENND1A, CNR1, PSAP, FOSL2, TNRC6A, AKAP11, EGR3, AGFG1, F3, ZCCHC14, BMPR2, FAM234A, LZIC, ATG2B, LRP4, GAN, TSPAN3, THOP1, PELI1, ZFP91, DCUN1D3, ARHGAP1, INSYN2B, CHMP4B, CSF1,
RPA2, FGF10, SPOPL, NHSL1, LRP12, MCTP1, CCND3, DIP2C, CC2D1B, CALB1, TNFSF10, PPP1R9A, GLRA3, R3HDM1, NCOA3, SLC25A46, ANKRD28, UBE2D1, EFR3A, SIK1, AGO4, RB1CC1, SOCS6, RASGEF1A, MYO10,
ARX, NIPA2, MCC, ITPKB, RAB1A, CD2AP, ZEB2, TBC1D8, IKZF5, CLTC, RNF180, DNAJC16, NUDT10, IQGAP2, PTPN4, ATXN1, HOXD1, ZBTB35, PTGES3, RASSF2, S1PR2, TRIM37, RDX, UBB, ESCO2,
PPP1R15B, ARL6IP1, NAA30, LDLRAD4, MYT1, PHAX, CDADC1, PPP6R1, EOGT, DGKH, DOCK3, THRA, ADAMTS18, ATG4D, STOX2, CAV2, PIKFYVE, PFN2, AJAP1, FAM13A, MARCHF2, SPRED1, SASH1, PLCB1, REEP1,
GAP43, ZNF804B, BPTF, KIF13A, MIGA2, GPATCH8, KLHL21, WDFY3, TIMP2, SLC4A5, PLCL2, MAP3K9, RELCH, MSMO1, PRKAA1, ABHD3, TNFRSF1B, FAM43A, VGLL4, RAB5A, DPYSL2, QSER1, CHRM2, NALF2, HOXA5,
OTX2, NPAT, TACC2, PRR15, TBL1XR1, PPFIA2, COX7A2L, EPHA7, GPR158, WRN, MAP4, MED12L, POU4F1, KATNBL1, ZFPM2, SNX27, NPTN, ZIC5, RAPGEF4, CCDC85A, SLC24A2, ST8SIA3, MYB, MDFIC, UNC13A,
MAML3, SIRT7, PHACTR4, MEX3D, RARB, SPOCK1, SETD7, DCP2, BAHD1, SATB2, ROCK2, CADM2, TGFA, VSIG10, ITGB8, CMPK1, PLLP, DLL1, GABRB2, NALF1, TOGARAM1, USP48, HECA, CRISPLD1, STAT3,
PDGFRA, SFMBT1, SATB1, SKP1

Score weaker than -0.2, or not scored (367):
PFKFB3, TMEM151B, CLCN3, PTGR3, ZDHHC23, CNOT2, RNF216, NUP133, SBNO1, TBCEL, KCNB1, LVRN, NBEAL1, SCUBE3, LYSMD3, GATAD2B, TFCP2L1, PTPRD, CNTNAP5, CAST, PLXDC2, IL1RAP, AFAP1L1, ZNF609, BAZ1A,
CUL3, GRID2, SLC25A26, DYRK2, DIAPH3, MBD2, GRIN2A, FAM53B, ZNF275, FIGN, PRR14L, CREB5, SERPINH1, KMT5B, FAM222A, SERBP1, ZBTB37, ANKRD12, RAB14, SLC25A44, ZNF652, NSD3, GPR174, NEK9, FOXP1,
HOXB2, SGCB, ACVR2A, TMEM50B, WEE1, DDI2, OSTF1, GAPVD1, RNF2, RAB5B, IGF2BP1, UBE2D3, FAM20B, EFNA5, VANGL1, NOCT, SCARA3, XPO4, KCNN3, ZBTB7A, PPP2R5E, PRKG1, PRR5L, COL19A1, ZDHHC7,
UGCG, FAM216A, SLC43A2, AMPD3, FAM78A, TGFBRAP1, MAFG, ZNF827, TANC1, SLC12A7, NIPA1, GNPTG, ADCY2, CCDC88A, RALGPS1, RXRA, ZBTB20, SOCS2, PHF12, VAPA, ARHGAP35, MIB1, TP63, KMT2A, XKRX,
DNAL1, ERBB4, CASD1, TMEM9B, THSD7A, RALBP1, RASD1, WDR7, PTPRJ, KLHL15, PITPNM2, LAMC1, LIMD2, PTBP2, SUB1, RPRD1A, ZC3H12C, IGFBP5, SIK2, SLC27A1, LMBRD2, ROBO1, EPHB4, DNM2, UBN2,
TET3, JCAD, RYBP, SLC39A10, CSNK2A1, ANKRD52, COG5, KIF5C, LRCH2, PI4KA, ELL, LRRTM2, SLF2, TAF1D, SRSF10, FZD3, MARK3, TXNIP, BLCAP, ASXL2, ATXN2, GGA2, FYN, ERBIN, TNRC6B,
ZFC3H1, SEL1L3, SPATA2, RBM17, SLC2A1, GRIK2, KAT7, PCYT2, PRKD3, RBFOX2, FMNL3, SALL3, UGT8, ZEB1, IL15, BIRC6, KIAA1210, TAOK1, FBXO10, NKAPD1, TCIRG1, PTPRM, CCDC9, KIT, CBLB,
SND1, ATG14, MTMR12, AP005482.1, ZFYVE26, IPCEF1, FAT3, CANX, MLLT10, TSPYL2, WNT1, ZCCHC24, SGTB, ZNRF3, VPS13B, PRKAB1, UBE2D2, RNF213, MOB3B, ZFP3, LGALSL, SMCR8, SRSF7, EPB41L1, SYT2,
MAP4K4, ZBTB16, NHS, PROX1, MTF1, PPARGC1A, FUBP1, BCL2L11, USP13, DIP2A, RMND5A, EFNB2, DICER1, ADAMTS19, PPP6R2, ZDHHC2, CLOCK, SYNM, BRWD3, PHF3, SH3PXD2A, NCKAP1, TFDP2, ANKIB1, KLF13,
ACVR1C, STARD13, RACGAP1, TLCD3A, SEC31B, CSMD1, ITGA4, EBF3, OSBPL6, TRPS1, SMURF2, TNRC6C, TSPOAP1, NEURL1B, TOM1L2, SPRY4, SYNCRIP, PXMP4, NFATC2, IGSF3, ESS2, KCTD20, ETNK1, SP1, LIN28A,
TANC2, PAFAH1B1, NAV2, DCUN1D4, SCML2, PTGFRN, RBM20, VGLL3, CBX6, PTPN14, NUFIP2, WNK3, MECP2, SUGT1, YY1, OTUD4, UHMK1, MAML1, RNPEPL1, KIAA1217, RUNDC1, SOX5, TBC1D12, RAB10, ITGA11,
RUNX1T1, HLF, CCNA2, PPP6R3, CCSER2, CREB1, ADCYAP1, SAR1B, ALG14, NUS1, GBX2, AKIRIN2, ERP44, PDE5A, ADARB2, GPBP1, BAZ2A, NFIC, SLMAP, HIPK3, SPTY2D1, TENM1, SCML4, RALGAPA2, TMEM167B,
ZBTB7B, INTS8, CHD9, WDFY2, SLC12A5, TACC1, HHIP, ZNF704, SHC3, COL9A3, CFL2, TERF2, MBNL3, PCYT1B, PALS2, ERC1, NRARP, TOB2, CDC73, TGFB2, GPT2, NACC2, ATRN, NOVA2, USP46,
ATP13A3, TEX2, N4BP1, INSIG1, VAV2, NRDC, AGO3, RORB, SUV39H1, NCOA1, VPS13D, RASAL1, TEX261, GPC6, GPCPD1, AFF1, CHST11, SLC24A3, SCRT1, ZNF784, TARDBP, SAMD8, CTIF, ZDHHC14, GMEB1,
ITPK1, INO80, RPS6KA3, ITGA9, HOOK3, IL6ST, ZNF711, ATP11A, TNPO1, STON2, USP32, KCNJ6, YIPF5, WNK1, KLF11, ANKRD13C, PKDCC
